# Leukemia, T-Cell

Organism: Homo sapiens
Source: DisGeNET, all sources
Class: Neoplastic Process

Score 0.3 or more (5):
- LMO2 (LIM domain only 2)
- NOTCH1 (notch receptor 1)
- STAT3 (signal transducer and activator of transcription 3)
- LMO1 (LIM domain only 1)
- PTPN2 (protein tyrosine phosphatase non-receptor type 2)

Score 0.1 to 0.3 (13):
HMGA1, CDKN2A, HBZ, TLX1, IL2, IL2RA, CNTN2, TRBV20OR9-2, THBS1, TP53, TCL1A, TCL1B, ATF7IP

Score below 0.1, mostly text-mined (439):
FAS, ISG20, TAL1, MYC, FOXP3, PTHLH, AKT1, CCR4, TXN, ICAM1, IL1B, IL4, IRF4, LCK, SOAT1, CADM1, CD38, CDKN2B, ETV6, HLA-A, IL1A, IL15, RELA, SYT1, MVP,
ERVW-1, GORASP1, WNK1, TMEM132D, ERVK-20, ERVK-18, ERVK-32, H3P10, ATM, BCR, CYP19A1, FCGRT, HSP90AA1, IFNA1, IFNA13, IL2RG, IL10, RPSA, LRP1, KMT2A, MSH3, MTAP, MTCP1, PIK3CA, PIK3CB,
PIK3CD, PIK3CG, PSMB6, PTEN, PTPRA, STAT1, TGFB1, YY1, TCL6, DLL1, TRBC1, BCL2, RUNX1, SERPINH1, MS4A1, CD34, CD44, CDKN1B, CDKN2D, CD52, CEBPE, CREB1, CUX1, CYLD, ATN1,
EZH2, F9, FUT4, MSH6, GZMM, HES1, IFNG, IGH, IL2RB, IL9, ITGAL, ITGB2, JAK2, KRT7, LBR, LYL1, SH2D1A, MMP9, MYB, NFKB1, NOTCH3, ABCB1, PIM1, PLEK, PTPA,
MAPK1, PTH, RAF1, RAG2, REG1A, RPL10, S100B, SATB1, SELL, TCF3, TRB, TRG, TERF2, TNFRSF4, VCAM1, VEGFA, CXCR4, CDR3, SOCS1, TBPL1, CIB1, MRPL28, CCR9, SUB1, TPPP,
TRBV16, TRBV7-9, NXT1, SCLY, IL23A, KRT20, TET2, FBXW7, ATL2, BCL11B, GLIS2, H3P9, H3P13, ACTB, ADRA1A, ADRA2B, JAG1, AHR, AMFR, APEX1, BIRC2, BIRC3, XIAP, BIRC5, FASLG,
ATF3, BAK1, BAX, CCND1, BCL2A1, BCL2L1, BMP6, BRS3, TSPO, CASP3, CASP8, CASP9, CAV1, CCNB1, CCND2, CD3D, CD247, CD9, CD86, TNFRSF8, CD40LG, CD151, CDC20, CDK2, CDKN1A,
COMT, CRK, CRP, MAPK14, CTNNB1, DNMT3A, DNTT, DPP4, E2F4, EDNRA, EGR1, EIF4E, EIF4G1, ELF2, EPHB2, ERG, FCGR3A, FCGR3B, FOXE3, FOS, FOSL2, MTOR, GLS, GPR42, HCLS1,
HGF, HLA-B, HLA-DOA, HNRNPA1, TLX2, HOXA9, HPR, HRES1, IRF8, IFNB1, IGFBP7, IKBKB, IL3, IL4R, IL5, IL6, IL7, IL13, IL15RA, ITGB1, ITGB7, ITK, JAK3, JARID2, JUN,
JUND, KRAS, LAIR1, LCN2, LGALS1, LGALS9, LIF, LYN, MCL1, MCM2, ADAM11, MDM4, MEF2C, MET, MIP, MLH1, MMP2, MMP7, MPP1, MRC1, ABCC1, MSH2, MUC1, NCAM1, NFE2L1,
NFKB2, NOS1, NOS2, NPY, PNP, NRAS, NRF1, OAS3, P4HB, PBX1, PDCD1, PIN1, PMS1, MAPK3, MAP2K7, PSMD12, PTPN6, PVT1, RAC1, RAD51, RGS1, RNASE3, RPL17, RPS6KA3, S100A1,
S100A4, SAI1, CCL1, CCL2, CCL3, CCL22, SHB, PMEL, SMARCA4, SNAP25, SNCA, FSCN1, SPTAN1, SSTR4, STAT5A, STAT5B, SYK, TALDO1, TARS1, TAT, ZEB1, TCL4, TRA, TRGC1, TCTA,
TERF1, TERT, TMSB4X, TNF, TNFRSF1A, TNFRSF1B, TXNRD1, TYR, TYROBP, KDM6A, VHL, USP7, AIMP2, ZNF282, NR0B2, FOXN1, RANBP3, PIK3R3, KHSRP, PTCH2, TNFSF10, ADAM21, NRP1, HCAR3, KAT2B,
CDK5R1, LDB1, BCL10, CBFA2T2, LPAR2, MAGI1, IL32, LONP1, GRAP2, HERPUD1, SART3, SPATA2, HIPK3, RASGRP1, PIAS3, PRMT5, PROCR, AHSA1, TXNIP, LBX1, CXCR6, CTCF, TMED2, PSIP1, POLG2,
CHP1, IKZF2, CILK1, SACM1L, TPX2, TBC1D9, DICER1, SIRT1, NOMO1, SLC44A1, FBXO7, RNF19A, POT1, ATL3, AUTS2, POLDIP2, IFT172, PTPN22, TINF2, SIGLEC7, SND1, IGHV3OR16-7, IGHV3-69-1, TRBC2, TRAV29DV5,
TRAJ60, TRAC, TLX3, CD209, SPOCK3, UBR5, NCKIPSD, TMED9, AHI1, GIN1, VAC14, TDP1, CCL28, POLE4, TM9SF3, SLC12A9, ACKR3, ZMIZ1, AICDA, NDRG2, POLD4, KMT2C, UBL5, DEPTOR, NOX5,
USP44, ASCC2, LRSAM1, MYADM, EGLN2, RASGRP4, TAF8, NRSN1, PDIK1L, CNKSR3, PTCRA, CADM4, NRK, H3P44, TBPL2, LOC390714, MIR106A, MIR126, MIR146A, MIR155, MIR31, PIM3, ZFAS1, TARP, JPX,
MIR20B, POTEF, CDKN2B-AS1, CMC4, ALL1, MIR1193, RPL17-C18orf32, RAB4B-EGLN2, LOC102723407, LOC102724971, LOC105379528, LINC02605, H3P19, H3P5

UMLS: C0023492
